Organism: Saccharomyces cerevisiae S288C
Source: Saccharomyces Genome Database phenotype annotations

Genes whose perturbation gives this phenotype (8):
- PMC1 (calcium-transporting ATPase PMC1): null, homozygous diploid PMID:21300833
- CMP2 (calcineurin catalytic subunit A): null, homozygous diploid PMID:21300833
- CCH1 (calcium channel protein CCH1): null, homozygous diploid PMID:21300833
- MID1 (Mid1p): null, homozygous diploid PMID:21300833
- CNB1 (calcineurin regulatory subunit B): null, homozygous diploid PMID:21300833
- PMR1 (Ca(2+)/Mn(2+)-transporting P-type ATPase PMR1): null, homozygous diploid PMID:21300833
- CNA1 (calcineurin catalytic subunit A): null, homozygous diploid PMID:21300833
- CRZ1 (DNA-binding transcription factor CRZ1): null, homozygous diploid PMID:21300833

Phenotype: resistance to chemicals: decreased (plakortide F free acid)
Parent terms: is a resistance to chemicals: decreased
